Organism: Homo sapiens
Source: DisGeNET, all sources
Class: Finding

Score 0.1 to 0.3 (35):
- ALPL (alkaline phosphatase, biomineralization associated)
- BMPR1B (bone morphogenetic protein receptor type 1B)
- COL1A1 (collagen type I alpha 1 chain)
- COL1A2 (collagen type I alpha 2 chain)
- COL2A1 (collagen type II alpha 1 chain)
- COMP (cartilage oligomeric matrix protein)
- SLC26A2 (solute carrier family 26 member 2)
- FGFR3 (fibroblast growth factor receptor 3)
- GHR (growth hormone receptor)
- HSPG2 (heparan sulfate proteoglycan 2)
- IHH (Indian hedgehog signaling molecule)
- INPPL1 (inositol polyphosphate phosphatase like 1)
- LBR (lamin B receptor)
- MATN3 (matrilin 3)
- TONSL (tonsoku like, DNA repair protein)
- ROR2 (ROR family WNT receptor 2)
- DDR2 (discoidin domain receptor tyrosine kinase 2)
- PPIB (peptidylprolyl isomerase B)
- PRKAR1A (protein kinase cAMP-dependent type I regulatory subunit alpha)
- SHOX (SHOX homeobox)
- SOX9 (SRY-box transcription factor 9)
- GDF5 (growth differentiation factor 5)
- TRIP11 (thyroid hormone receptor interactor 11)
- GPC6 (glypican 6)
- SLC35D1 (solute carrier family 35 member D1)
- DYNC2I1 (dynein 2 intermediate chain 1)
- WDR35 (WD repeat domain 35)
- IFT80 (intraflagellar transport 80)
- SLC39A8 (solute carrier family 39 member 8)
- XYLT1 (xylosyltransferase 1)
- P3H1 (prolyl 3-hydroxylase 1)
- NXN (nucleoredoxin)
- DYNC2H1 (dynein cytoplasmic 2 heavy chain 1)
- DYNC2I2 (dynein 2 intermediate chain 2)
- CANT1 (calcium activated nucleotidase 1)

Disease: Disproportionate short-limb short stature
UMLS: C1849937
